Organism: Homo sapiens
Source: Enrichr library DisGeNET
Set type: genes associated with a disease
Resource: https://www.disgenet.org

Genes (27):
- ABCB1 (ATP binding cassette subfamily B member 1)
- AICDA (activation induced cytidine deaminase)
- BCL2 (BCL2 apoptosis regulator)
- BCL6 (BCL6 transcription repressor)
- CCR5 (C-C motif chemokine receptor 5)
- CD34 (CD34 molecule)
- CSF2 (colony stimulating factor 2)
- CSF3 (colony stimulating factor 3)
- CXCL12 (C-X-C motif chemokine ligand 12)
- FCER2 (Fc epsilon receptor II)
- IL10 (interleukin 10)
- IL5 (interleukin 5)
- MIR21 (microRNA 21)
- MYC (MYC proto-oncogene, bHLH transcription factor)
- NCAM1 (neural cell adhesion molecule 1)
- PDLIM7 (PDZ and LIM domain 7)
- POLQ (DNA polymerase theta)
- PRB2 (proline rich protein BstNI subfamily 2)
- RBL2 (RB transcriptional corepressor like 2)
- SLC3A2 (solute carrier family 3 member 2)
- SLC7A11 (solute carrier family 7 member 11)
- TBC1D9 (TBC1 domain family member 9)
- TCL1A (TCL1 family AKT coactivator A)
- TCL1B (TCL1 family AKT coactivator B)
- TNFAIP3 (TNF alpha induced protein 3)
- TNFRSF8 (TNF receptor superfamily member 8)
- TP53 (tumor protein p53)

Gene list: Lymphoma, AIDS-Related
